# TRIO family (TRIO)

Organism: Homo sapiens
Source: HGNC gene groups

References: PMID:40287879.

Members (2):
- KALRN (kalirin RhoGEF kinase)
- TRIO (trio Rho guanine nucleotide exchange factor)

Identifier: HGNC group 3553
Parent terms: subgroup of CAMK kinase families
